Organism: Homo sapiens
Source: ChIP-Atlas target genes
Method: ChIP-seq peaks within 1 kb of the transcription start site, averaged over public experiments; at most 1,000 genes are listed

Genes ranked by mean peak score (1000):
FZD1, SSBP2, GIPR, FZD2, CTDSP2, AMOTL2, TNRC18, IGFL4, SLC5A3, MRPS6, IFI6, SSBP1, TMC6, SERPINB1, UBE4B, CTDSP1, MVB12A, BST2, TNFAIP8, HSP90AB1, MTRNR2L2, ETFDH, C4orf46, MCIDAS, TFAP4,
HOXC6, HOXC4, TCF3, MTRNR2L8, DDHD2, SUPT16H, RBP5, CLSTN3, XKR7, NPAS4, TIMM21, FBXO15, H2BC5, TJP3, ZFP36L1, ANXA2R, CDKN2C, MAPRE2, HSPE1-MOB4, HSPE1, HSPD1, TBC1D9, HNRNPU, LAPTM4A, MED18,
PGM2L1, AGTRAP, SRSF3, RPN2, MROH8, POLDIP3, GGT1, ECM1, IQSEC3, NPTN, RPL41, EMP1, EFNA5, KIFC2, ZFTRAF1, HIVEP3, MFSD12, TMEM123, PCNX4, DCT, RAD51AP1, FERRY3, STAT6, COL6A1, TSPYL4,
DSE, HOXA3, GET4, DMXL1, IRX3, PTPN13, PPP2R5C, SPIRE1, PSMG2, METTL13, CUL1, NOLC1, GBA1, PPP2R5E, E2F7, CNRIP1, NMI, RGPD2, RGPD1, KCNE1, CDK1, HES1, EPPK1, CCNG2, PRAF2,
AGTPBP1, MTCH2, CEP63, ANAPC13, SMOC1, TTI2, POLD2, MRPL45, TGFBR3, HOXC5, PSTK, CASC3, DVL3, HOXA9, HOXB4, GLRX, ANKRD36C, MED20, BYSL, ZBTB48, ELP6, LNPK, ZNG1E, ANKRD23, HTR5A,
RDX, NECTIN3, ANKRD36, ADAM22, ALCAM, SELENOK, TRPC4AP, PTPRD, PNPLA7, MRPL41, SEC31A, SLC6A6, L1CAM, P4HA1, EPHA10, IGSF8, PLEKHG1, HOXB13, FGF2, MNS1, CELSR3, TP53I11, PSD3, MOB1A, ZKSCAN3,
NEDD4L, PAFAH2, GLRA1, THRAP3, LAMB1, HNRNPH1, TSC22D4, CPN2, PHF2, EFEMP1, SKIDA1, CNTNAP1, CCR10, WDR74, ZNF573, GRK5, MTHFR, FNDC3B, FBXO17, PGAP2, ARL2BP, DTNA, ZNG1C, BRWD1, ZNF700,
EVA1B, MXI1, ADRA1D, KDSR, SCRT1, CCP110, ITGB5, BCL9, KDELR3, MSANTD2, GTF2H4, BAZ2B, CCN2, ZNG1B, HIPK3, ABCB6, ONECUT2, TMTC4, MARCHF5, FBRS, CPEB3, ZNG1F, RAVER2, SMAP2, PTPN12,
KLHL7, POLR2J3, MAFK, CPLX2, ZNF41, MTF2, KMT5B, SLC22A31, LARP4, ABCF2, RAB37, NDEL1, SNIP1, RBPJ, KMT2B, NFIB, FBXO11, SPOPL, PHF21A, YWHAZ, SULT2B1, SLC10A7, GRWD1, MRPL21, IGHMBP2,
UBB, ZBTB38, SLC6A9, ATAD3A, CTTNBP2, MRPS18C, HELQ, STX2, RANBP9, DLC1, DDX3X, LAMP1, FKBP7, KIAA0319, KDM3A, NCOA7, SPRYD4, PCGF2, GPR137, BACH1, TMEM94, EOLA1, PAXBP1, LRP6, TEN1,
ACOX1, PYROXD1, GAB2, QSER1, MFN1, ZBED3, CUTA, STX16, LGMN, CIRBP, KIZ, CARM1, ARHGAP20, NR4A2, NKX3-2, PTPRM, MAN2C1, LONP1, CATSPERD, HMGA2, COX8A, ATF6, GPC6, PJA2, STING1,
TMPRSS9, NFAT5, MTRNR2L9, NET1, INTS6, TMEM59, PDE4A, AP3B1, KIF16B, MSRB1, SEPTIN9, DDX23, TTYH2, TRPS1, NR2F1, KRABD4, IFIT1, IL17F, ARHGAP24, NME1-NME2, NME1, WBP4, SPDYE14, SPDYE10, ELF1,
DCAF6, COX20, KCNC3, RASL11A, NDUFS7, DHCR24, SERTAD4, PPP1R42, ADM5, MNMIP1, VWDE, UBXN7, DGKH, BANP, USP44, CAMKK1, SNAP25, NEK11, ASTE1, B4GALT7, PIM2, H3C13, H2BC18, BBS5, LRIF1,
RPSA, PTPRN, H2BC26, H2AC25, UTP15, C11orf65, BBX, ANKRA2, NRSN2, STRN3, RNF122, ZNG1A, AP4S1, TRAF4, SERF2, ELL3, NUF2, ZNF503, ADGRL1, MRTFA, CDC42EP3, TTF2, BMPR1B, BARHL1, ZNF335,
SDK2, MDGA1, HOXB9, AKR1B10, KLF13, TRIP4, PIK3R3, CREM, ABHD16A, MAD2L1BP, NALF2, PAGR1, KCNH4, SOX8, LMF1, AZIN2, HOXB3, H4C15, H4C14, MAPK8IP2, MBD6, LEMD3, KCNJ2, CLSTN1, COX7A2,
ZNF652, PLK2, CALM2, BBS9, ZNF292, RANBP3, LNPEP, SIRT4, GPR180, SPACA6, RABEP1, LY6K, CDIP1, DUSP6, DMRTA2, ABI2, RAB33B, GLIS1, POC5, SLC33A2, ZNF607, CALCOCO1, PEX3, ADAT2, WASF2,
WDR87, TSPAN11, SIPA1L3, NDUFS3, KBTBD4, ZNF394, HS3ST2, ATAD2B, FBXO44, FBXO2, RANBP3L, TEX264, SLC1A3, CAPN12, SST, MAK, HSPB1, GDF5, HBP1, EPB41, ANK1, ZBTB4, POLR2A, TMEM259, SLFN5,
SIAH1, PRC1, PGGT1B, SLC11A2, SLC25A53, NUP54, CYB5R4, ZNF529, ZNF382, ZNF285CP, POLR3G, MBLAC2, MOB4, ANAPC5, ERBB3, TJP2, ZNF793, LRFN1, SRSF2, MFSD11, ZCCHC3, ZMPSTE24, SDE2, RPS3A, ARHGAP21,
ARFGEF2, DCLRE1C, DISC1, CLTC, MDM2, FNDC3A, SRSF7, PPP5D1P, CALM3, SLC12A5, ECE1, RBL1, KMT2D, CAND1, S100A4, RBM42, RBFOX2, PKM, MED23, DHRS4, UCP2, SF3A3, H3C10, TTC1, PLD3,
C19orf47, KIFAP3, GFRA3, TNRC6B, MTLN, CABIN1, TMEM181, SRCAP, LOC730183, ZNF233, UBE2D3, PGM1, UBLCP1, LAMC1, SMAD3, NECTIN2, TOB2, RIPOR3, BHLHE40, PRKAR1A, KDM5A, GNAS, CYP27C1, CCDC77, SLC35B3,
GRM1, PPIP5K2, NUDCD2, HMMR, GIN1, AMBN, PTK6, LRP1B, SEZ6L2, DCP1A, ASPHD1, CYP4V2, PIP5KL1, RIMS3, SUMF2, EFNA4, WASHC2C, SUPT7L, SLC4A1AP, PIK3IP1, NEURL1, HAGH, FAHD1, CALHM2, SLC24A1,
RSRP1, INTS14, AP1S1, ZNF790, SPEF2, ATXN7L2, GBE1, UBE2Q1, STX18, SQLE, ITGB3BP, EFCAB7, WNK3, VPS33A, SPAG9, ERAP1, TSHZ2, PDGFB, MYBL1, CCPG1, PIERCE2, MCC, HPCA, DIXDC1, STAT3,
WASHC2A, MMP24, CXorf58, AKAP13, CCNI, OGDHL, SATB1, DNAAF9, PRSS22, AURKAIP1, FOXB2, CLASP1, H4C3, COXFA4L3, TRDMT1, RGMB, C10orf67, STAT2, LSR, COLEC12, ZNF829, ZNF568, WDR70, VILL, TGFB3,
STMND1, PGAP4, PCDH10, MTFR1, EPHX4, SCRT2, HES3, GLIS2, KAT6B, SLC16A11, NPAS3, MNAT1, KIF23, CHGB, NAA50, MIIP, ATP6V1A, MAPK14, ADAMTS1, ZNF571, ZNF540, SYCP2L, PLK4, CARD8, OBSL1,
MRPL44, INHA, DYM, ZNF566, PHACTR1, WIPI1, TNK2, RFX1, TMEM242, RPL37, CALM1, BTC, ZKSCAN2, GTSE1, CDKN2AIP, MMGT1, CATSPERG, ATXN1, TRAIP, GPN1, CCDC121, RPS7, TRMO, TIGD1, TEX19,
GABPB2, EIF4E2, COQ8B, RAD54B, PARD3, FSBP, CZIB, ZNF260, NFKBIZ, DSTYK, SPRY3, HEXA, BAG6, PRDX1, KDM5C, IGF2BP3, DDX11, ZNF383, PRDM6, JARID2, SERINC3, CHEK1, WTAP, SOD2, NRSN1,
WDR36, SLC30A10, TOP3A, SOCS2, SMCR8, E2F5, UBE2B, TAGLN2, RFFL, CDKL3, CCDC169-SOHLH2, CCDC169, CDC14A, BCKDHB, ZBTB45, ILF3, SYCE2, PPM1K, SPOP, AIG1, AMOTL1, TAMALIN, RPS29, NAV2, LRR1,
RAD52, SRRM3, RNF125, RALGDS, NTSR2, SEMA6A, KPNB1, DRC4, DBNDD1, C17orf75, ZCCHC24, TBL1X, RPL27, CCDC174, SLC25A16, MCOLN1, EEF1E1, CRYL1, SET, NFXL1, UMAD1, TMEM72, FOXP1, TSPAN12, NOP16,
HIGD2A, RILP, RAPGEF2, PMAIP1, ATAD5, HERC5, DENND2C, CWC25, C11orf24, DPF1, AP3S2, RBM28, RAB11FIP2, SLC41A2, ZNF565, ZNF146, SLC35E2B, GALK2, EYA1, HINT3, HEXIM1, FUCA2, ZRSR2, SULT1C4, STMN3,
ZNF524, TRIP6, MAP3K13, H4C4, FIZ1, CNTROB, CCNDBP1, TMEM107, SEMA6D, ARHGEF1, NEURL2, LRP12, KCTD13, IGFL2, CTSA, ACTL6A, CFAP20, ZNF227, ZFP30, RCC1, MAP4, FAM227B, DTWD1, TFPT, PRPF31,
RNF220, LOC112694756, SVOP, FAM20B, AKIRIN2, MARF1, LTN1, LRRC59, MIS18A, KANSL3, ATAD2, ARNT, HMGN1, AVPI1, ARMC9, WDR90, PPP6R1, POLR3B, PHYKPL, MAPKAPK3, HNRNPH2, SNRPB, MAP3K10, TMEM222, GTF2H2C_2,
WDR62, THAP8, WHR1, RBM8A, DXO, CCNL1, SPNS1, USP15, YIF1B, RNF43, ANTXR1, STX4, RFX5, PDE9A, CKS2, CADM4, ANXA2, ADGRL2, RPS26, HOXD8, SORT1, PRMT5, SPSB1, NEK1, WWOX,
TRIP12, FBXO36, CIC, SCGN, PLPPR2, PDE1C, DNAJB12, NOL12, PHF11, MICA, IKBKG, G6PD, ELP5, CTDNEP1, ZNF608, SERPINB8, PNPLA6, MSANTD3, ITFG2, CBLB, SAYSD1, PPAN-P2RY11, PPAN, EMX2, CDK4,
NFYC, B3GAT3, NFE2L2, CCN1, SLC39A3, DDR2, RSPH4A, CCDC59, SPHK2, RPL18, FDPS, BLOC1S1, SAMD4B, RPS19, MZF1, MLF2, CD59, ANP32E, SETDB1, STX6, RPL37A, NUP155, HPGD, CA11, ZNF827,
USP35, LUC7L2, KCTD21, FMC1-LUC7L2, FMC1, NOL7, BRPF1, SOX2, PARK7, FHL1, ARHGAP28, SMG9, ERN1, MRPS15, LHFPL5, TLX3, FAM13A, FAIM, CYP4F11, PRPSAP1, ARHGEF12, TMEM248, RCAN1, MRPS31, EPC1,
DCAF10, YARS1, S100PBP, MYOF, MAGOHB, METTL1, EEF1AKMT3, ZNF527, RPS14, EXD2, DHRS3, ANKRD40, TAOK1, PRUNE2, PGAP1, NPNT, HECTD1, HAUS5, FBXO30, UCHL5, TRMT1, TATDN3, SRPK2, RO60, PTPRU,
NSL1, MSTO1, ZNFX1, TCEANC, SPRING1, RNFT2, SLC35A4, CRYBG3, APBB3, RSRC1, KCND3, PCIF1, HES4, GRHL3, DDX41, ZNF221, HEMK2, CCDC89, CCDC86, USP30, SYF2, EHD4, NPPB, MRPL4, MRPL27,
H4C12, EME1, CAST, CAAP1, UNC80, NTNG2, ZSWIM2, SMG8, PAK4, NOL8, KRR1, KLHL32, CENPP, USPL1, TOMM40, NOG, HMGB1, DPY19L4, NFATC4, GSK3B, DHX40, ZZEF1, VPS26A, VIPAS39, EFCAB14,
CYB5D2, AHSA1, AAR2, UNK, SUV39H2, SETD1A, SECISBP2L, PDE4D, MC1R, SLX9, DNAJC6, CLPTM1, CACHD1, MFSD6, SRFBP1, GSTA4, DNAJA1, APTX, UBFD1, RFC1, EARS2, IFT88, VWC2L, PAIP2, MTMR6,
ING3, RTTN, PRKG1, IGDCC4, GTF2H2, FLOT1, RPS10-NUDT3, RPS10, LZTS3, GABBR1, CCDC107, TSPYL2, TBPL1, RPL5, RCOR3, ZBTB40, TMEM98, UQCC1, TSPAN31, TSFM, PCTP, CEP85L, RABGAP1L, GATA6, EFHD2

Factor: PRDM4 (PR/SET domain 4)
